mega-corpus-callosum syndrome with cerebellar hypoplasia and cortical malformations
Homo sapiens, Rat Genome Database disease ontology annotations

A syndromic intellectual disability characterized by global developmental delay, impaired intellectual development, and characteristic brain abnormalities that has material basis in heterozygous mutation in the MAST1 gene on chromosome 19p13.13.

Identifier: DOID:0111403
Synonyms: MAST1-RELATED CONDITION; MCCCHCM
Parent terms: is a autosomal dominant disease; is a syndromic intellectual disability
Evidence codes: IAGP association of genotype and phenotype; ISS sequence or structural similarity

Genes annotated directly (1):
- MAST1 (microtubule associated serine/threonine kinase 1): IAGP from ClinVar; IAGP from OMIM; IAGP from ClinVar PMID:25741868; 2 more
